microRNA set: KBTBD12
Species: Homo sapiens
Database: miEAA, miRTarBase mature

microRNAs (41):
hsa-miR-1587, hsa-miR-3689b-3p, hsa-miR-4498, hsa-miR-4656, hsa-miR-6799-5p, hsa-miR-25-5p, hsa-miR-3620-5p, hsa-miR-3614-5p, hsa-miR-34b-3p, hsa-miR-30b-3p, hsa-miR-4722-5p, hsa-miR-6779-5p, hsa-miR-1273h-5p, hsa-miR-3192-5p, hsa-miR-377-5p, hsa-miR-149-3p, hsa-miR-6785-5p, hsa-miR-194-3p, hsa-miR-490-3p, hsa-miR-3689a-3p, hsa-miR-4675, hsa-miR-6516-5p, hsa-miR-762, hsa-miR-6499-3p, hsa-miR-5001-5p,
hsa-miR-6086, hsa-miR-6780a-5p, hsa-miR-6829-5p, hsa-miR-4492, hsa-miR-4741, hsa-miR-4728-5p, hsa-miR-455-3p, hsa-miR-3689c, hsa-miR-7106-5p, hsa-miR-504-5p, hsa-miR-658, hsa-miR-6883-5p, hsa-miR-4768-3p, hsa-miR-196b-3p, hsa-miR-6500-3p, hsa-miR-7851-3p
